# cerebellar nucleus

Organism: Homo sapiens
Source: Harmonizome dataset TISSUES Text-mining Tissue Protein Expression Evidence Scores
Set type: tissue
Association: protein-tissue associations from automated text-mining of biomedical literature
Measurement: association by text-mining

Four accumulations of gray substance embedded in the white substance of the cerebellum, comprising the nucleus dentatus, nucleus emboliformis, nucleus globosus, and nucleus fastigii. (BRENDA Tissue and Enzyme Source Ontology, BTO_0003835)

Genes (225):
BCS1L, GAD2, HAPLN4, CDKL2, ATOH1, HAPLN1, ATCAY, CALB1, TBC1D5, LHX9, GAD1, PCDH7, PTF1A, CHAT, SYNGR3, NRM, SLC17A6, SLC6A1, NCAN, SYNGR1, KIRREL2, PXDN, PCDH10, KLC3, SLC1A6,
SCRG1, NTNG1, RELN, CA13, DPF1, PRMT8, TMEFF1, TNR, NCDN, NETO1, CRH, FOS, BCAN, GRIN2D, NRGN, DAGLB, KCNA6, RTN4, SYNGR2, PIGB, PVALB, TH, NETO2, ACHE, KCNC3,
TECTA, ATXN3, KCNC1, IL1RAPL1, SDF4, SYP, AFG3L2, NTNG2, SLC17A7, LMX1A, ATG4B, SLC25A12, LRP8, MARCHF7, CACNA1A, B3GAT1, DAGLA, TBR1, PITPNB, DMBX1, PITPNA, NRL, GLS, KTN1, LHX5,
SSTR3, TOR1A, CCT4, SEPTIN6, AKR7A3, HTR5A, NEUROG1, GLS2, FIG4, KCNA2, GRIN2C, INTU, PRG4, NTN4, PAX2, PORCN, LRCH4, OXR1, PTPRZ1, FUT9, SLC25A13, CDH8, CPLX1, APEX1, CHGB,
RICTOR, PENK, CALB2, SSTR1, LIN7A, VIM, GPHN, MAG, TMEFF2, ZFHX3, SNCAIP, CPLX2, KCNC2, ABAT, VAMP1, GABBR1, GAP43, PLCD1, EPS8, SST, GJD2, NMBR, SCG2, ROBO3, RBM10,
KCNA1, LHX1, MANF, NR2C2, FUS, ZIC2, FAAH, ATXN1, COA8, ATXN7, OTX2, GRIP1, ZIC1, NEU3, SEMA3A, CTSA, NUCB2, NPS, TLR8, ASCL1, GFAP, SHKBP1, UCN, NCS1, SCN8A,
CNTNAP1, NDUFB11, GLB1, ROBO2, CNTFR, SNED1, CSAD, GBX2, NTF3, SLC1A1, TLR1, IGLL5, TLR5, SATB1, CLDN5, ABCC1, STK4, CSPG5, TYRO3, MGAM, VCAN, NGF, CBL, ACAN, CLN3,
BOC, RBFOX3, ENTPD5, SLC17A8, NEUROG2, KCNMA1, ROS1, DBH, UCN2, LHX2, ROBO1, IGF1, CA14, PLD1, AGA, MGLL, NAGA, STMN2, SMUG1, LMX1B, OMG, IGKV1-17, ACOX1, CGB7, FGF5,
CGB5, BTNL2, TRPC5, NPC2, CHGA, CGB3, CGB8, FUT7, ARF1, FXN, GRM7, KARS1, SLC32A1, NEU2, DCX, GRM5, CRHR1, KCNN3, TLR3, EDN2, CDAN1, CCK, ATP6AP2, TLR9, TLR4
